brain cancer
Homo sapiens, Harmonizome dataset GWASdb SNP-Disease Associations

A central nervous system cancer that is characterized by the growth of abnormal cells in the tissues of the brain. (Human Disease Ontology, DOID_1319)

Link: http://jjwanglab.org/gwasdb/gwasdb2/gwasdb2/go_trait/DOID:1319
Set type: disease
Association: gene-disease associations by manual GWAS curation
Measurement: genetic association by data aggregation from genome-wide association and other genetic association studies

Genes (33):
- TERT (telomerase reverse transcriptase)
- CDKN2B-AS1 (CDKN2B and CDKN2A antisense cis and trans regulatory RNA 1)
- CDKN2B (cyclin dependent kinase inhibitor 2B)
- SLC25A24 (solute carrier family 25 member 24)
- RTEL1 (regulator of telomere elongation helicase 1)
- PHLDB1 (pleckstrin homology like domain family B member 1)
- KIF26B (kinesin family member 26B)
- SHANK2 (SH3 and multiple ankyrin repeat domains 2)
- SMYD3 (SET and MYND domain containing 3)
- SLC35A3 (solute carrier family 35 member A3)
- EGFR (epidermal growth factor receptor)
- DBT (dihydrolipoamide branched chain transacylase E2)
- TRAF5 (TNF receptor associated factor 5)
- ACOT11 (acyl-CoA thioesterase 11)
- SSBP2 (single stranded DNA binding protein 2)
- PLA2G4A (phospholipase A2 group IVA)
- MIR205HG (MIR205 host gene)
- KAZN (kazrin, periplakin interacting protein)
- SVBP (small vasohibin binding protein)
- RLF (RLF zinc finger)
- PLD5 (phospholipase D family member 5)
- SLC71A1 (solute carrier family 71 member 1)
- TRMT13 (tRNA methyltransferase 13)
- SASS6 (SAS-6 centriolar assembly protein)
- OR2M7 (olfactory receptor family 2 subfamily M member 7)
- LEPR (leptin receptor)
- LRP1B (LDL receptor related protein 1B)
- PARD3B (par-3 family cell polarity regulator beta)
- ANKAR (ankyrin and armadillo repeat containing)
- VWA3B (von Willebrand factor A domain containing 3B)
- PMS1 (PMS1 homolog 1, mismatch repair system component)
- SRBD1 (S1 RNA binding domain 1)
- SPP2 (secreted phosphoprotein 2)
